Transcription factor: ROX1 (Rox1p)
Organism: Saccharomyces cerevisiae
Source: TFLink, small- and large-scale evidence

Targets (779):
AAC3 AAD3 ACA1 ACB1 ACC1 ACH1 ACO1 ACO2 ACS1 ADE5 ADH1 ADH2 ADH4 ADH5 ADH7 ADI1 ADR1 ADY2 AFT1 AGA1 AGP1 AHA1 AIM25 AIM33 AIM7
AKR2 ALD2 ALD5 ALG6 ALG9 ALK1 AMN1 ANB1 APA1 APE3 APP1 APT2 AQR1 ARE1 ARE2 ARG1 ARG4 ARG82 ARI1 ARN1 ARN2 ARO4 ARO9 ARR2 ARR3
ASC1 ASG1 ASG7 ASH1 ASN2 ATF1 ATF2 ATG1 ATG22 ATG39 ATG40 ATG41 ATG8 ATO3 ATP15 ATP16 ATP19 ATX1 AVO1 BAT2 BCH2 BDH1 BEM1 BET2 BLI1
BOP2 BOP3 BTN2 BUD20 BUD22 BUD31 BUR6 CAB2 CAB5 CAC2 CAF120 CBP4 CCS1 CCW12 CCW22 CDC19 CDC5 CDS1 CGR1 CHL4 CIN5 CIT1 CLB3 CLB6 CLN1
CLN2 CMK2 COA6 COG3 COG7 COG8 COQ1 COQ3 COQ8 COX12 COX14 COX15 COX23 COX5B COX8 COX9 CPR1 CPR4 CRG1 CRH1 CSH1 CSR1 CTI6 CTP1 CTS2
CTT1 CUE4 CUE5 CUP1-1 CUP1-2 CUZ1 CWC24 CWP1 CWP2 CYB5 CYC1 CYC7 CYT1 CYT2 DAL3 DAN1 DAS1 DBF2 DBP7 DCP1 DDR2 DEF1 DER1 DFR1 DIA1
DIC1 DIP5 DIT1 DLD3 DSD1 DSE1 DSE4 DSF1 DSK2 DTR1 DUR1 ECL1 ECM11 ECM29 ECM3 ECM9 EFM6 EGD2 EGT2 EKI1 ELO3 ELP4 EMI2 ENA1 ENA2
ENA5 ENB1 ENV11 ENV9 EPT1 ERG1 ERG11 ERG13 ERG2 ERG24 ERG25 ERG26 ERG27 ERG28 ERG3 ERG4 ERG5 ERG6 ERG7 ERG9 ERR1 ETT1 EUG1 EXG2 FAA1
FAA4 FAB1 FBA1 FBP26 FCY1 FDH1 FET3 FET4 FIG1 FIG2 FIT2 FIT3 FLO11 FLO5 FMC1 FMP40 FMP52 FMS1 FRD1 FRE6 FRM2 FRQ1 FRT2 FTR1 FUM1
FUS1 FUS3 FYV7 GAC1 GAL2 GAS1 GAS3 GAT2 GDS1 GDT1 GET4 GEX1 GEX2 GFD1 GIC1 GID8 GIN4 GIP2 GIT1 GLC3 GLC7 GLO4 GLY1 GNA1 GND2
GPA1 GPH1 GPM1 GPM2 GPM3 GPP1 GPP2 GPX2 GRE2 GSY1 GTR1 GTT3 GUP2 GUT2 GYL1 GYP6 HAP1 HAP4 HCM1 HEM13 HEM14 HEM15 HES1 HHF1 HHO1
HHT1 HIS6 HMG1 HMG2 HMRA1 HMS1 HO HOM2 HOR7 HOS3 HOS4 HOT13 HPF1 HRB1 HSC82 HSH49 HSP12 HSP26 HSP30 HSP31 HSP32 HSP33 HSP42 HSP82 HTA2
HTZ1 HUG1 HUR1 HXK1 HXT1 HXT11 HXT13 HXT14 HXT15 HXT16 HXT17 HXT2 HXT5 HXT7 HXT9 ICT1 IDH1 IDI1 IDP1 IDP3 IES6 IGD1 ILM1 ILV5 IMA1
IMA2 IMA4 IMD3 IMD4 IME1 IMP1 INM1 INO1 IPT1 IRA2 IRC13 IRC19 IRC23 IRR1 ISA1 ISR1 ISU2 ITR1 IXR1 KAR4 KGD1 KGD2 KIN82 KIP2 KNH1
KRE6 KTI12 KTR1 KTR2 LAC1 LAG1 LAP2 LEU4 LIA1 LIP1 LOC1 LPD1 LPX1 LRE1 LSB5 LYS1 LYS9 MAG1 MAM33 MAP1 MBB1 MCD1 MCH5 MCM6 MCP1
MDH1 MDL1 MDM31 MDS3 MEK1 MGA1 MGM1 MGR1 MIA40 MID2 MIG2 MIG3 MIM1 MKT1 MLS1 MNN10 MNN11 MNS1 MOG1 MOT1 MPC2 MRH1 MRM1 MRM2 MRP4
MRPL1 MRPL20 MRPL31 MRPS35 MRPS5 MRPS9 MRS1 MRX11 MSA2 MSN2 MSR1 MSS116 MSS4 MSS51 MTO1 MUS81 NCE102 NCE103 NCP1 NDI1 NDT80 NNF1 NNK1 NOP14 NOP16
NPC2 NRG1 NRG2 NRM1 NRT1 NUP188 NUP42 NUR1 NUT1 ODC2 OLE1 OM14 OPI10 OPT2 ORC2 ORC4 ORC5 OST2 OXA1 OYE2 OYE3 PAF1 PAM16 PAN6 PAT1
PAU1 PAU10 PAU11 PAU14 PAU15 PAU16 PAU17 PAU18 PAU19 PAU24 PAU3 PAU4 PAU5 PAU6 PAU8 PBP4 PCL1 PCL10 PCL9 PDC6 PDH1 PDR1 PDR10 PDR15 PDR17
PDX3 PET111 PET122 PET9 PEX11 PFK1 PFK2 PFS1 PGM1 PGM2 PGS1 PHD1 PHM7 PHO23 PHO89 PIC2 PIR1 PIS1 PLB2 PLB3 PMA1 PMA2 PMP1 PMP2 PMP3
PMT3 PMT5 PNS1 POL5 POR1 POR2 POT1 PRB1 PRE1 PRE10 PRI2 PRM1 PRM2 PRM3 PRM4 PRM5 PRM6 PRM8 PRM9 PRP31 PRR2 PRS2 PRY1 PSF3 PST1
PTK1 PUG1 PUT1 PUT4 PXA2 PXL1 PYC1 PZF1 RAD10 RAD16 RAD55 RAM1 RAS1 RAS2 RCE1 RCF2 RCK1 RCR2 REH1 REX4 RFS1 RFT1 RGM1 RHO2 RIB3
RIP1 RLI1 RNR1 RNR2 RNR3 RNR4 RNT1 ROM2 ROX1 ROX3 RPA135 RPA34 RPC37 RPI1 RPL14B RPL1B RPL27B RPL7A RPL8A RPL9A RPN7 RPP1 RPP2A RPS15 RPS19A
RPT2 RRF1 RRP14 RRP36 RRP43 RSB1 RSC3 RSF2 RTA1 RTC3 RTS3 RTT107 RVS167 SAM2 SAN1 SAP30 SCL1 SCM4 SCO1 SCO2 SCS2 SCS3 SCS7 SCT1 SCW11
SCW4 SDC1 SDH1 SDH2 SDH4 SDL1 SEC14 SEC15 SEC63 SED1 SET5 SFC1 SFG1 SFK1 SGA1 SHC1 SHE2 SIP1 SIP4 SIR1 SIR4 SIS1 SIT1 SKY1 SLG1
SLM5 SLT2 SLY41 SMF3 SML1 SNA2 SNF1 SNO4 SNZ2 SOD1 SOK2 SOL3 SOL4 SOR1 SOR2 SPC2 SPG4 SPG5 SPI1 SPL2 SPO19 SPO20 SPS100 SPS4 SRD1
SRL3 SRO9 SRP21 SRP68 SRT1 SSA1 SSA2 SSE1 SSK22 SSN3 SSS1 SSU1 STE6 STI1 STO1 SUC2 SUN4 SUR1 SUR2 SUT1 SWI1 SWI5 SWP1 TAH11 TAP42
TAT1 TBF1 TDA3 TDA9 TDH1 TFC4 TFS1 TGL5 THI12 THI4 THI5 THO1 TIM10 TIM23 TIP1 TIP20 TIR1 TIR2 TIR3 TIS11 TKL1 TKL2 TMA10 TMA16 TMA20
TMA23 TMC1 TMS1 TOM40 TOM6 TOS2 TOS6 TPD3 TSA1 TSA2 TSC10 TUM1 TVP15 TVP38 TY1B-A TYE7 UBA1 UBC8 UGP1 UIP3 UME6 UPC2 UPS1 UPS2 URA5
URE2 USV1 UTP30 UTR1 UTR2 VBA3 VHR1 VHS2 VID24 VIK1 VMA1 VMA10 VMA4 VMA6 VMA8 VMA9 VMR1 VPS16 VPS25 VPS74 VRG4 VRP1 VTC4 WHI2 WTM1
WTM2 XBP1 YAP6 YCF1 YCT1 YDJ1 YEF1 YFT2 YHB1 YHK8 YHP1 YIM1 YIM2 YIP3 YKT6 YPI1 YPQ2 YRB30 YRF1-1 YRF1-2 YRF1-3 YRF1-4 YRF1-5 YRF1-6 YRF1-7
YRO2 ZPS1 ZRT1 ZWF1
